Set: A673_BONE
Species: Homo sapiens
Database: Harmonizome dataset CCLE Cell Line Proteomics
Description: Ewing Sarcoma cell line (Cancer Cell Line Encyclopedia)
Link: https://depmap.org/portal/cell_line/A673_BONE
Set type: cell line
Association: gene-cell line associations by differential expression of genes across cell lines
Measurement: protein expression by mass spectrometry

Genes (319):
FBXL18, GNG10, ZBTB9, KRT12, BHLHE40, CYTH3, RHOF, TGFBRAP1, TUSC2, TINF2, RPS8, IGFBP3, REXO1, TTL, TIAM2, MRPS24, CDK5, ARFGAP3, PTER, HBP1, MID1, TPM4, MAST2, LASP1, LAMA5,
DTNA, CD82, LZIC, SCAI, S100A16, IL16, EML5, TMEM165, FDPS, SSH3, PPP1R11, MAPK7, TRMT5, CCDC150, RPL24, JAK3, ZNF777, NUDT5, TMEM208, PDE1C, FANCA, MGST1, HDAC1, NAT1, EIF3J,
RCSD1, TRABD, RNF187, TENT4A, GPT2, RPL36AL, MLX, IRF4, INO80, TAF9B, SUZ12, PUM1, DCAF8L2, PARN, FAT1, SNAP91, KRT20, CCT4, DPP4, STON1, CSK, SP140, HEMGN, GTF3C1, DVL1,
AFG2A, AEBP2, RETREG3, FAM8A1, APOBEC3F, ATG4A, EDRF1, HBS1L, CCDC85B, CHORDC1, TNS2, SH2B1, PRMT5, ZNF48, PARP12, PDE2A, ARID4B, TJP1, FANCD2, HAGH, SRPK2, DYNLT3, AGK, MPP3, PLPP6,
LIMK1, SNCA, TTC39B, STXBP1, ZBTB10, RBM39, SQLE, LANCL1, PDHA1, MBD2, NELFCD, ARPC1B, RIOK1, EPCAM, LIPE, TNFRSF1A, ATG13, PSMD4, RPP25, RANGRF, DOCK7, STAT1, NUDT14, COMMD9, TAOK3,
CPM, PRELID3B, ZFC3H1, YARS2, DERL2, KHDC4, GARS1, SGTA, UBE2NL, UCHL5, OCLN, GAS2L1, PIGK, UBQLN3, PLSCR1, NT5C3A, BCR, LTBP1, PRKCD, UBL3, KLK6, AKAP13, STBD1, CRTC3, PSMC2,
TPT1, MRPL39, EXOC6B, PRAG1, SRRM2, CMTM6, TRIM21, TMEM67, ERGIC2, MTBP, NSA2, SUOX, IVL, RFK, ARID4A, MPHOSPH10, PFKFB3, SERBP1, OSTF1, RPL30, SERINC5, RBM38, MED30, ZFPM1, NUDCD1,
HIP1R, WDR41, KCTD18, SORBS1, ZNF445, DNAJC25, SLC2A8, ARL1, SSR1, SLC12A9, DNAJB11, KANSL2, LYSMD1, OTUB1, NIPSNAP3A, COTL1, JAGN1, NOP58, MAGEA4, PTPN2, ANXA1, BUD13, NFXL1, ITGB5, ZBTB7B,
CYB561A3, NADK, PPP1R12C, GRWD1, ACSM3, AIF1L, JPT1, NDUFS7, SPIN4, AMPD3, CDK12, GET3, ZRSR2, SYPL1, HACD2, TRIM33, RER1, KCNMA1, GNPNAT1, NSDHL, CAT, SSR3, USP19, TAF4, ZBTB38,
MYO1E, DNAJC24, PIK3CB, PACSIN2, CS, CTBP2, BHLHE41, FKRP, UFC1, CDK6, NUP133, MMGT1, PGM3, PSEN2, CAPNS1, SAAL1, EIF2AK3, CYFIP1, PARVB, MICB, UTP23, DNAJC5, DYNC1LI1, GLOD4, RRAGC,
BCAP31, SIRT5, SYNRG, CAPN1, COPRS, TCP1, CTAGE15, BARD1, IFIT1, BZW2, ARHGAP30, SLC25A21, TMEM186, PEBP1, ZKSCAN4, RPL28, ARHGAP5, PRDM16, APLP2, SLC35E1, CASC3, IGKC, ALKBH5, PYROXD1, ZNF460,
XRCC3, SUB1, RBX1, CORO7, MOCS1, LIMD1, ACTR1B, COPZ2, SQOR, RAB11FIP2, NEK4, UBR4, PTCD2, ANKIB1, ACY1, RNF40, ARL6IP5, FLVCR1, GNAS, INCENP, METTL26, BAIAP2L1, NQO1, RNF135, FAM111B,
PRP4K, TPM1, DRG1, HLA-DRB1, SERINC1, RCE1, PPID, RPL36, HMGA1, LUZP1, AGFG1, COG5, FLNC, KAZN, KIFBP, GADD45GIP1, EIF3G, MIER3, TM9SF1
